# tonsillitis

Organism: Rattus norvegicus
Source: Alliance of Genome Resources disease annotations
Evidence codes: IEA electronic annotation

An upper respiratory tract disease which is characterized by inflammation of the tonsils resulting from bacterial (Group A streptococcus) and viral (Epstein-Barr virus, adenovirus) infections. Symptoms include a severe sore throat, painful or difficult swallowing, coughing, headache, myalgia, fever and chills.

Associated genes (1):
- Igfbp3 (insulin-like growth factor binding protein 3): marker via orthology, IEA based on IGFBP3 (Hsa)

Identifier: DOID:10456
Synonyms: chronic tonsillitis; throat infection - tonsillitis; Tonsillitides
Parent terms: is a pharyngitis; is a upper respiratory tract disease
